GO term: sperm capacitation
Species: Gallus gallus
Database: Gene Ontology annotations
Description: A process required for sperm to reach fertilization competence. Sperm undergo an incompletely understood series of morphological and molecular maturational processes, termed capacitation, involving, among other processes, protein tyrosine phosphorylation and increased intracellular calcium.
Identifier: GO:0048240
Parent terms: is a developmental process involved in reproduction; is a cellular process involved in reproduction in multicellular organism; is a cell maturation; part of spermatid development
Aspect: biological process
Evidence codes: IBA biological aspect of ancestor; IEA electronic annotation

Genes annotated directly (1):
- ABHD2 (abhydrolase domain containing 2): involved in, IBA; IEA

Genes annotated directly: involved in, IEA (4):
- ZMYND12 (zinc finger MYND-type containing 12)
- SLC26A3 (solute carrier family 26 member 3)
- CFTR (cystic fibrosis transmembrane conductance regulator)
- A0A8V0XLS7
